GO term: transcription factor TFIIE complex
Species: Saccharomyces cerevisiae S288C
Database: Gene Ontology annotations
Description: A transcription factor which in humans consists of a complex of two alpha and two beta chains. Recruits TFIIH to the initiation complex and helps activate both RNA polymerase II and TFIIH.
Identifier: GO:0005673
Parent terms: is a RNA polymerase II transcription regulator complex; part of RNA polymerase II, holoenzyme
Aspect: cellular component
Evidence codes: IBA biological aspect of ancestor; IDA direct assay; IEA electronic annotation; IPI physical interaction

Genes annotated directly (2):
- TFA1 (transcription factor TFIIE subunit TFA1): part of, IDA PMID:1429681; IPI PMID:22751016; IDA PMID:7961670; IBA
- TFA2 (transcription factor TFIIE subunit TFA2): part of, IDA PMID:1429681; IPI PMID:22751016; IDA PMID:7961670; IPI with TFA1 PMID:9188494; 2 more
